chemical compound accumulation: decreased (sphingosine 1-phosphate)
Saccharomyces cerevisiae S288C, Saccharomyces Genome Database phenotype annotations

Parent terms: is a chemical compound accumulation: decreased

Genes whose perturbation gives this phenotype (5):
- ISC1 (inositol phosphosphingolipid phospholipase): null, classical genetics, hydroxyurea (7.5mg/ml), hydroxyurea-induced increase in sphingosine 1-phosphate observed in wt cells is no longer observed i PMID:32205408
- BIM1 (microtubule-binding protein BIM1): null, classical genetics, hydroxyurea (7.5mg/ml), hydroxyurea-induced increase in sphingosine 1-phosphate observed in wt cells is no longer observed i PMID:32205408
- KAR3 (Kar3p): null, classical genetics, hydroxyurea (7.5mg/ml), hydroxyurea-induced increase in sphingosine 1-phosphate observed in wt cells is no longer observed i PMID:32205408
- MAD1 (coiled-coil domain-containing protein MAD1): null, classical genetics, hydroxyurea (7.5mg/ml), hydroxyurea-induced increase in sphingosine 1-phosphate observed in wt cells is no longer observed i PMID:32205408
- BUB1 (protein kinase BUB1): null, classical genetics, hydroxyurea (7.5mg/ml), hydroxyurea-induced increase in sphingosine 1-phosphate observed in wt cells is no longer observed i PMID:32205408
